# heme A biosynthetic process

Organism: Canis lupus familiaris
Source: Gene Ontology annotations
Aspect: biological process
Evidence codes: IBA biological aspect of ancestor; IEA electronic annotation

The chemical reactions and pathways resulting in the formation of heme A, a derivative of heme found in cytochrome aa3.

Genes annotated directly (2):
- COX10 (cytochrome c oxidase assembly factor heme A:farnesyltransferase COX10): involved in, IBA; IEA
- COX15 (cytochrome c oxidase assembly homolog COX15): involved in, IEA; IBA

Genes annotated directly: involved in, IEA (5):
HMBS CPOX PPOX ALAD ALAS1

Identifier: GO:0006784
Synonyms: haem A biosynthesis; haem A biosynthetic process; heme A anabolism; heme A biosynthesis; heme A formation; heme A synthesis
Parent terms: is a heme biosynthetic process
